Organism: Danio rerio
Source: Alliance of Genome Resources curated wild-type expression
Aspect: zebrafish anatomy

Genes expressed here (1):
- sypb (synaptophysin b): (Larval:Protruding-mouth, RNA in situ) PMID:16571769

Structure: lateral wall spinal cord
Multi-tissue structure forming the sides of the lumen of the spinal cord.
Identifier: ZFA:0000996
Parent terms: is a anatomical entity; is a multi-tissue structure; part of spinal cord
